otopalatodigital syndrome type 1
Xenopus laevis, Alliance of Genome Resources disease annotations

An otopalatodigital syndrome spectrum disorder characterized by cleft palate, mild skeletal anomalies including digital anomalies, and conductive deafness caused by ossicular anomalies that has material basis in heterozygous or hemizygous mutation in exon 3, 4, or 5 of the FLNA gene on chromosome Xq28.

Identifier: DOID:0111783
Synonyms: OPD1; OPD I SYNDROME; OPD syndrome 1; Opd Syndrome, Type 1; oto-palato-digital syndrome, type 1; oto-palato-digital syndrome, type I
Parent terms: is a X-linked dominant disease; is a otopalatodigital syndrome spectrum disorder
Evidence codes: IEA electronic annotation

Associated genes (2):
- flna.L (filamin A L homeolog): implicated via orthology, IEA based on FLNA (Hsa)
- flna.S (filamin A S homeolog): implicated via orthology, IEA based on FLNA (Hsa)
